Organism: Homo sapiens
Source: Probes & Drugs

Targets (14):
- ADRA2C (adrenoceptor alpha 2C): biochemical pActivity 6.2
- AMPC: biochemical pActivity 5.95
- BLM (BLM RecQ like helicase): biochemical pActivity 6.05
- DRD1 (dopamine receptor D1): biochemical pActivity 7.14; cellular pActivity 9.0
- DRD2 (dopamine receptor D2): biochemical pActivity 6.24
- DRD3 (dopamine receptor D3): biochemical pActivity 8.0
- HTR1A (5-hydroxytryptamine receptor 1A): biochemical pActivity 5.68
- HTR2A (5-hydroxytryptamine receptor 2A): biochemical pActivity 5.54
- HTR2C (5-hydroxytryptamine receptor 2C): biochemical pActivity 5.52
- KDM4E (lysine demethylase 4E): biochemical pActivity 4.65
- LMNA (lamin A/C): biochemical pActivity 4.6
- MTOR (mechanistic target of rapamycin kinase): cellular pActivity 4.63
- PMP22 (peripheral myelin protein 22): biochemical pActivity 4.17
- TGR: biochemical pActivity 4.3

Compound: SKF 77434
